Set: cardiac cell development
Species: Homo sapiens
Database: Harmonizome dataset GO Biological Process Annotations 2025
Description: The process whose specific outcome is the progression of a cardiac cell over time, from its formation to the mature state. A cardiac cell is a cell that will form part of the cardiac organ of an individual. (Gene Ontology, GO_0055006)
Link: http://amigo.geneontology.org/amigo/term/GO:0055006
Set type: biological process
Association: gene-biological process associations from curated gene annotations
Measurement: association by literature curation

Genes (14):
ALPK2 ALPK3 ASB2 CXADR JAG1 LRRC10 MYH11 MYH6 NKX2-5 NOTCH1 SLC8A1 TCAP TTR VEGFA
